increased cochlear outer hair cell number
Mus musculus, Mouse Genome Informatics, Mammalian Phenotype annotations of single-gene genotypes

increased number (or more than the expected 3 rows) of the columnar outer hair sensory cells of the organ of Corti

Identifier: MP:0004401
Synonyms: extra cochlea OHCs; extra row(s) of cochlea OHCs; increased cochlea auditory OHC number; increased cochlea auditory outer hair cell number; supernumerary cochlea OHCs
Parent terms: is a abnormal cochlear outer hair cell number; is a increased cochlear hair cell number

Genes whose perturbation gives this phenotype (18):
- Nog (noggin): Nog<tm1Amc>/Nog<tm1Amc> PMID:20063299
- Map3k1 (mitogen-activated protein kinase kinase kinase 1): Map3k1<goya>/Map3k1<goya> PMID:26542706; Map3k1<goya>/Map3k1<+> PMID:26542706; Map3k1<tm1Yxia>/Map3k1<tm1Yxia> PMID:26542706; 1 more
- Emx2 (empty spiracles homeobox 2): Emx2<Pdo>/Emx2<+> PMID:15044845; Emx2<tm1Pgr>/Emx2<+> PMID:15044845; Emx2<Pdo>/Emx2<+> PMID:20057387
- Ptk7 (PTK7 protein tyrosine kinase 7): Ptk7<Gt(Betageo)1Matl>/Ptk7<Gt(Betageo)1Matl> PMID:15229603
- Eya1 (EYA transcriptional coactivator and phosphatase 1): Eya1<bor>/Eya1<bor> PMID:18678597
- Chd7 (chromodomain helicase DNA binding protein 7): Chd7<Flo>/Chd7<+> PMID:15353999; Chd7<Whi>/Chd7<+> PMID:15916118; Chd7<Gt(S20-7E1)Sor>/Chd7<+> PMID:21875659
- Cm (coloboma deletion region): Cm/+ PMID:11259677
- Spry2 (sprouty RTK signaling antagonist 2): Spry2<tm1.1Mrt>/Spry2<tm1.1Mrt> PMID:15809037
- Nr2f1 (nuclear receptor subfamily 2, group F, member 1): Nr2f1<tm1Mjts>/Nr2f1<tm1Mjts> PMID:16914494
- Cdkn1b (cyclin dependent kinase inhibitor 1B): Cdkn1b<tm1Mlf>/Cdkn1b<tm1Mlf> PMID:10079221
- Fgfr3 (fibroblast growth factor receptor 3): Fgfr3<tm1Dor>/Fgfr3<tm1Dor> PMID:17117437
- Notch1 (notch 1): Notch1<tm1Grid>/Notch1<+> PMID:10837254
- Crsl: Crsl/Crsl<+> PMID:15916118
- Hes5 (hes family bHLH transcription factor 5): Hes5<tm1Fgu>/Hes5<tm1Fgu> PMID:11425898
- Gsdme (gasdermin E): Gsdme<tm1Ant>/Gsdme<tm1Ant> PMID:16023581
- Hes1 (hes family bHLH transcription factor 1): Hes1<tm1Fgu>/Hes1<tm1Fgu> PMID:11023859
- Jag2 (jagged 2): Jag2<tm1Grid>/Jag2<tm1Grid> PMID:10080181; Jag2<tm1Grid>/Jag2<tm1Grid> PMID:16141228
- Vangl2 (VANGL planar cell polarity 2): Vangl2<Lp>/Vangl2<tm1.2Mdea> PMID:22363783
